# Autoimmune hemolytic anemia

Organism: Homo sapiens
Source: Human Phenotype Ontology gene annotations

An autoimmune form of hemolytic anemia.

Genes with this phenotype in their diseases (48):
- ZAP70 (zeta chain of T cell receptor associated protein kinase 70): Combined immunodeficiency due to ZAP70 deficiency (ORPHA:911, very rare)
- ARPC5 (actin related protein 2/3 complex subunit 5): immunodeficiency 113 with autoimmunity and autoinflammation (OMIM:620565, 1/2)
- IL2RB (interleukin 2 receptor subunit beta): immunodeficiency 63 with lymphoproliferation and autoimmunity (OMIM:618495, 1/2)
- CTLA4 (cytotoxic T-lymphocyte associated protein 4): Autoimmune lymphoproliferative syndrome due to CTLA4 haploinsuffiency (ORPHA:436159, frequent); autoimmune lymphoproliferative syndrome due to CTLA4 haploinsufficiency (OMIM:616100, 4/14)
- PLD4 (phospholipase D family member 4): Systemic Lupus Erythematosus 18 (OMIM:621369, 1/1)
- RFXANK (regulatory factor X associated ankyrin containing protein): Immunodeficiency by defective expression of MHC class II (ORPHA:572, occasional); MHC class II deficiency 2 (OMIM:620815, 3/16)
- STIM1 (stromal interaction molecule 1): combined immunodeficiency due to STIM1 deficiency (OMIM:612783, 1/3)
- RFX5 (regulatory factor X5): Immunodeficiency by defective expression of MHC class II (ORPHA:572, occasional)
- TPP2 (tripeptidyl peptidase 2): Autoimmune hemolytic anemia-autoimmune thrombocytopenia-primary immunodeficiency syndrome due to TPP2 deficiency (ORPHA:444463, very frequent); immunodeficiency 78 with autoimmunity and developmental delay (OMIM:619220, 5/6)
- DEF6 (DEF6 guanine nucleotide exchange factor): immunodeficiency 87 and autoimmunity (OMIM:619573, 1/4)
- DCLRE1C (DNA cross-link repair 1C): T-B-NK+ severe combined immunodeficiency due to DCLRE1C deficiency (ORPHA:275, frequent)
- TLR8 (toll like receptor 8): immunodeficiency 98 with autoinflammation, X-linked (OMIM:301078, 4/6)
- PSMG2 (proteasome assembly chaperone 2): proteasome-associated autoinflammatory syndrome 4 (OMIM:619183, 1/1)
- NBN (nibrin): Nijmegen breakage syndrome (OMIM:251260); Nijmegen breakage syndrome (ORPHA:647, very frequent)
- CASP10 (caspase 10): Autoimmune lymphoproliferative syndrome (ORPHA:3261, frequent); autoimmune lymphoproliferative syndrome type 2A (OMIM:603909, 1/1)
- FASLG (Fas ligand): Autoimmune lymphoproliferative syndrome (ORPHA:3261, frequent); autoimmune lymphoproliferative syndrome type 1 (OMIM:601859)
- LCP2 (lymphocyte cytosolic protein 2): immunodeficiency 81 (OMIM:619374, 1/1)
- PNP (purine nucleoside phosphorylase): purine nucleoside phosphorylase deficiency (OMIM:613179); Purine nucleoside phosphorylase deficiency (ORPHA:760, frequent)
- RAG1 (recombination activating 1): Atypical/leaky severe combined immunodeficiency due to partial RAG defect (ORPHA:231154, frequent); Alpha/Beta T-Cell Lymphopenia with Gamma/Delta T-Cell Expansion, Severe Cytomegalovirus Infection, and Autoimmunity (OMIM:609889, 3/4); T-B-NK+  severe combined immunodeficiency due to complete RAG1/2 deficiency (ORPHA:331206, occasional)
- CD3G (CD3 gamma subunit of T-cell receptor complex): combined immunodeficiency due to CD3gamma deficiency (OMIM:615607, 1/2)
- PRKCD (protein kinase C delta): autoimmune lymphoproliferative syndrome, type III caused by mutation in PRKCD (OMIM:615559, 1/3)
- ITK (IL2 inducible T cell kinase): lymphoproliferative syndrome 1 (OMIM:613011, 1/2)
- PIK3CG (phosphatidylinositol-4,5-bisphosphate 3-kinase catalytic subunit gamma): immunodeficiency 97 with autoinflammation (OMIM:619802, 1/1)
- FAS (Fas cell surface death receptor): Autoimmune lymphoproliferative syndrome (ORPHA:3261, frequent); autoimmune lymphoproliferative syndrome type 1 (OMIM:601859)
- CBLB (Cbl proto-oncogene B): autoimmune disease, multisystem, infantile-onset, 3 (OMIM:620430, 1/3)
- FOXP3 (forkhead box P3): Immune dysregulation-polyendocrinopathy-enteropathy-X-linked syndrome (ORPHA:37042, occasional)
- RFXAP (regulatory factor X associated protein): Immunodeficiency by defective expression of MHC class II (ORPHA:572, occasional)
- DOCK11 (dedicator of cytokinesis 11): autoinflammatory disease, multisystem, with immune dysregulation, X-linked (OMIM:301109, 3/4)
- STK4 (serine/threonine kinase 4): combined immunodeficiency due to STK4 deficiency (OMIM:614868, 1/4)
- RASGRP1 (RAS guanyl releasing protein 1): immunodeficiency 64 (OMIM:618534, 2/2)
- STAT3 (signal transducer and activator of transcription 3): STAT3-related early-onset multisystem autoimmune disease (OMIM:615952, 11/13)
- STAT1 (signal transducer and activator of transcription 1): STAT1-related autoimmune enteropathy and endocrinopathy-susceptibility to chronic infections syndrome (ORPHA:391487, frequent); autoimmune enteropathy and endocrinopathy - susceptibility to chronic infections syndrome (OMIM:614162, 1/5)
- LRBA (LPS responsive beige-like anchor protein): combined immunodeficiency due to LRBA deficiency (OMIM:614700, 8/15)
- NHEJ1 (non-homologous end joining factor 1): Cernunnos-XLF deficiency (OMIM:611291, 3/3)
- IKZF2 (IKAROS family zinc finger 2): ICHAD syndrome (OMIM:621234, 1/1)
- TTC7A (tetratricopeptide repeat domain 7A): gastrointestinal defects and immunodeficiency syndrome 1 (OMIM:243150, occasional); Combined immunodeficiency-multiple intestinal atresia (ORPHA:436252, very rare)
- DRG1 (developmentally regulated GTP binding protein 1): Tan-Almurshedi syndrome (OMIM:620641, 1/2)
- WAS (WASP actin nucleation promoting factor): Wiskott-Aldrich syndrome (OMIM:301000, 26/165)
- ADA (adenosine deaminase): severe combined immunodeficiency, autosomal recessive, T cell-negative, B cell-negative, NK cell-negative, due to adenosine deaminase deficiency (OMIM:102700)
- CD247 (CD247 molecule): immunodeficiency 25 (OMIM:610163, 1/2)
- NFKB1 (nuclear factor kappa B subunit 1): immunodeficiency, common variable, 12 (OMIM:616576, 2/20)
- NLRP1 (NLR family pyrin domain containing 1): autoinflammation with arthritis and dyskeratosis (OMIM:617388, 1/3)
- RAG2 (recombination activating 2): T-B-NK+  severe combined immunodeficiency due to complete RAG1/2 deficiency (ORPHA:331206, occasional)
- ACP5 (acid phosphatase 5, tartrate resistant): Spondyloenchondrodysplasia (ORPHA:1855, occasional)
- PI4KA (phosphatidylinositol 4-kinase alpha): Combined immunodeficiency-multiple intestinal atresia (ORPHA:436252, very rare)
- CIITA (class II major histocompatibility complex transactivator): Immunodeficiency by defective expression of MHC class II (ORPHA:572, occasional)
- COPZ1 (coat protein complex I subunit zeta 1): severe congenital neutropenia 12 (OMIM:621439, 1/1)
- TRAC (T cell receptor alpha constant): TCR-alpha-beta-positive T-cell deficiency (OMIM:615387, 1/2)

Genes in whose patients this phenotype was looked for and not seen (1):
- IL2RA (interleukin 2 receptor subunit alpha): immunodeficiency due to CD25 deficiency (OMIM:606367, 0/1)

Identifier: HP:0001890
Synonyms: Autoimmune haemolytic anaemia; Autoimmune haemolytic anemia; Autoimmune hemolytic anaemia; Hemolytic anemia, autoimmune
Parent terms: is a Hemolytic anemia; is a Autoimmune cytopenia
